Hermansky-Pudlak syndrome 3
Mus musculus, Alliance of Genome Resources disease annotations

A Hermasky-Pudlak syndrome that has material basis in homozygous or compound heterozygous mutation in the HPS3 gene on chromosome 3q24.

Identifier: DOID:0060541
Synonyms: HPS3; HPS3-RELATED DISORDERS
Parent terms: is a Hermansky-Pudlak syndrome
Evidence codes: IEA electronic annotation; TAS traceable author statement

Associated genes (1):
- Hps3 (HPS3, biogenesis of lysosomal organelles complex 2 subunit 1): implicated via orthology, IEA based on HPS3 (Hsa) | implicated, TAS (Hps3<coa-6J>); TAS (Hps3<coa>) PMID:12445206; TAS (Hps3<coa>) PMID:3408670
